Organism: Schizosaccharomyces pombe
Source: PomBase single-locus phenotype annotations

Genes whose perturbation gives this phenotype (1):
- tfs1 (transcription elongation factor Tfs1): tfs1-dn (amino_acid_mutation, Overexpression, Chromatin immunoprecipitation experiment) PMID:33771877

Phenotype: abnormal protein distribution along RNA polymerase II-transcribed genes during mitotic metaphase
A cell phenotype observed in the vegetative growth phase of the life cycle in which the distribution of a protein localized to chromatin along the length of genes that can be transcribed by RNA polymerase II is abnormal during metaphase of the mitotic cell cycle.
Identifier: FYPO:0007741
Synonyms: abnormal protein distribution across RNA polymerase II-transcribed genes during mitotic metaphase; abnormal protein distribution along RNA polymerase II-regulated genes during mitotic metaphase; abnormal protein distribution along RNA polymerase II-transcribed genes during metaphase during vegetative growth; abnormal protein distribution along RNA polymerase II-transcribed genes during metaphase of mitotic cell cycle; abnormal protein distribution in chromatin along RNA polymerase II-transcribed genes during mitotic metaphase; abnormal protein localization to chromatin along RNA polymerase II-transcribed genes during mitotic metaphase
Parent terms: is a abnormal protein distribution along RNA polymerase II-transcribed genes
